Organism: Homo sapiens
Source: Gene Ontology annotations
Aspect: biological process
Evidence codes: ISS sequence or structural similarity

Genes annotated directly (1):
- NMB (neuromedin B): involved in, ISS

GO term: Leydig cell proliferation
The multiplication or reproduction of Leydig cells, resulting in the expansion of a cell population. Leydig cells are interstitial cells located adjacent to the seminiferous tubules in the testis which produce testosterone.
Identifier: GO:0160024
Parent terms: is a cell population proliferation
